Organism: Danio rerio
Source: Gene Ontology annotations
Aspect: cellular component
Evidence codes: ISS sequence or structural similarity

Genes annotated directly (1):
- emc2 (ER membrane protein complex subunit 2): located in, ISS

GO term: extrinsic component of endoplasmic reticulum membrane
The component of the endoplasmic reticulum membrane consisting of gene products and protein complexes that are loosely bound to one of its surfaces, but not integrated into the hydrophobic region.
Identifier: GO:0042406
Synonyms: extrinsic to ER membrane
Parent terms: is a extrinsic component of organelle membrane; part of endoplasmic reticulum membrane
